GO term: palmitoleyl hydrolase activity
Species: Homo sapiens
Database: Gene Ontology annotations
Description: Catalysis of a hydrolase reaction that removes a palmitoleyl moiety, a 16-carbon monounsaturated fatty acid (C16:1), from some substrate.
Identifier: GO:1990699
Parent terms: is a carboxylic ester hydrolase activity
Aspect: molecular function
Evidence codes: IDA direct assay; IEA electronic annotation

Genes annotated directly (1):
- NOTUM (notum, palmitoleoyl-protein carboxylesterase): enables, IDA PMID:25731175; IEA
